Organism: Rattus norvegicus
Source: Alliance of Genome Resources disease annotations
Evidence codes: IEA electronic annotation

Associated genes (9):
- Tuba1b (tubulin, alpha 1B): implicated via orthology, IEA based on TUB1 (Sce)
- Tuba1c (tubulin, alpha 1C): implicated via orthology, IEA based on TUB1 (Sce)
- Tuba1a-ps1 (tubulin, alpha 1A, pseudogene 1): implicated via orthology, IEA based on TUB1 (Sce)
- Tuba3a (tubulin, alpha 3A): implicated via orthology, IEA based on TUB1 (Sce)
- Tuba4a (tubulin, alpha 4A): implicated via orthology, IEA based on TUB1 (Sce)
- Tuba8 (tubulin, alpha 8): implicated via orthology, IEA based on TUB1 (Sce)
- Tuba1a (tubulin, alpha 1A): implicated via orthology, IEA based on TUB1 (Sce), TUBA1A (Hsa)
- Tuba3b (tubulin, alpha 3B): implicated via orthology, IEA based on TUB1 (Sce)
- Tubal3 (tubulin, alpha-like 3): implicated via orthology, IEA based on TUB1 (Sce)

Disease: lissencephaly 3
A lissencephaly characterized by brain malformations, microcephaly, developmental delay and epilepsy that has material basis in heterozygous mutation in the TUBA1A gene on chromosome 12q13.12.
Identifier: DOID:0112232
Synonyms: LIS3; LISSENCEPHALY DUE TO TUBA1A MUTATION; LISSENCEPHALY TYPE 3; TUBA1A-ASSOCIATED TUBULINOPATHY; TUBA1A-RELATED CONDITION; TUBULINOPATHY-ASSOCIATED DYSGYRIA
Parent terms: is a lissencephaly; is a autosomal dominant disease; is a intellectual disability; is a microcephaly
